Organism: Rattus norvegicus
Source: Gene Ontology annotations
Aspect: biological process
Evidence codes: IBA biological aspect of ancestor; IEA electronic annotation; IMP mutant phenotype; ISO sequence orthology; ISS sequence or structural similarity

Genes annotated directly (11):
- Lonp1 (lon peptidase 1, mitochondrial): involved in, IEA
- Bbs12 (Bardet-Biedl syndrome 12): acts upstream of or within, ISO | involved in, IEA; IBA
- Clu (clusterin): involved in, ISS; ISO
- Tmem35a (transmembrane protein 35A): involved in, IMP PMID:26875622; IBA; IEA; ISO
- Cct2 (chaperonin containing TCP1 subunit 2): acts upstream of or within, ISO
- Pet100 (PET100 cytochrome c oxidase chaperone): involved in, IBA
- Ptges3 (prostaglandin E synthase 3): involved in, IBA; ISO
- Mkks (MKKS centrosomal shuttling protein): acts upstream of or within, ISO
- Bbs10 (Bardet-Biedl syndrome 10): acts upstream of or within, ISO | involved in, IEA; IBA
- Rhbdf1 (rhomboid 5 homolog 1): involved in, ISS; ISO
- Dnlz (DNL-type zinc finger): involved in, IBA; ISO

Genes annotated directly: involved in, IEA; ISO (4):
- Hopx (HOP homeobox)
- Hsp90aa1 (heat shock protein 90 alpha family class A member 1)
- Pfdn6 (prefoldin subunit 6)
- Psmg3

Genes annotated directly: involved in, ISO (5):
Hsp90ab1 Hspa1a Hspa1b Hspa4 Psmg1

GO term: chaperone-mediated protein complex assembly
The aggregation, arrangement and bonding together of a set of components to form a protein complex, mediated by chaperone molecules that do not form part of the finished complex.
Identifier: GO:0051131
Synonyms: cellular chaperone-mediated protein complex assembly; protein complex assembly, multichaperone pathway
Parent terms: is a protein-containing complex assembly
